Organism: Homo sapiens
Source: Harmonizome dataset COSMIC Cell Line Gene Mutation Profiles
Set type: cell line
Association: gene-cell line associations by mutation of gene in cell line
Measurement: gene mutation by data aggregation

Genes (427):
TMEM215 RPTN ZG16B LRIG1 DNAJC27 EEA1 IQSEC3 NR1I3 ERBB3 RFX8 WDR87 PLSCR5 LAMB1 BCAR1 MARCHF7 CFTR RB1CC1 ARHGEF11 L3MBTL4 FAM81A PDE4DIP UBE4B TYW3 VCX2 LIPN
DXO HEXIM1 CEP97 PJA2 PAAF1 GJA1 CCT4 CLCN6 TACC2 MYH11 LRP1 COL6A3 LIPG PARP4 FOXD3 PTGER4 ZNRF1 OR5B21 LRPPRC TUBG2 MRGPRX2 TCERG1L FAM193A VAMP5 NDUFV1
DISP2 SAFB2 DYRK3 ANK2 NRAP CUL9 GOLIM4 MUSK AKIP1 PIEZO1 RFPL3 CRTAC1 ZSCAN32 PLCB4 OR13C2 NAV3 TP53 PRRC2A CACNA1C TPST1 NET1 LOXL1 DHX16 PPM1A SLCO1B7
IQCJ-SCHIP1 DNM3 ZNF786 LRRC4B CAND1 FOXO3 IRF8 MKLN1 GPER1 GGA3 RAB33B TP53INP2 DDX11 CTSE EPB41L4A GJA3 ZNF263 GRAP2 MAB21L3 FANCI AKAP11 OR5AP2 PTPN4 COPZ1 INTS1
PTPRB RSBN1L ADGRF5 NEBL SLC6A16 DCDC1 DPYSL4 PFKFB3 PTPRR COL11A1 IMPG1 FBXL6 CEP68 GLB1L3 ABL2 RAB39B SLC39A12 ASF1B ZNF253 NRIP1 EML4 RANGRF ITGA3 TBX5 FAM89A
ALDH1L2 HAPLN1 ADGRG4 OR4A13P KIAA1671 PIK3CA RFX7 TRIM52 NPSR1 ST8SIA5 DDX25 HLA-C SPEF2 OR7E5P TRIM16L JADE1 OVCH2 EIF3A SERPINA3 CSPP1 GDF9 CREBBP TRMT1L APLNR EIF3CL
B3GNT6 RAF1 DNAH14 ANKRD17 CENPF APAF1 AGBL1 PABPC1 IDO2 PON3 RC3H2 FHAD1 ZNF148 IGSF22 NRAS SLC25A41 INPPL1 DCAF13 PLEKHH3 TBC1D10A ZFHX3 USP43 PCDH7 TRIM4 MAPK8IP2
OR8U1 CMKLR1 BMS1 ST13 HAUS8 IPCEF1 FAM3B USP7 PCLO USP54 WDFY3 MAMLD1 ASH1L SEC16A RFX4 ADAMTS20 SLC39A4 LRIT1 UQCRC1 HS1BP3 ZNF407 ZFYVE26 KDM2A SORCS2 GPRIN2
SART3 CNGA3 PRPF40B CAPN8 COLGALT2 SHANK2 KIF13B ADRA1A ARHGAP15 PTGIS APOD TFDP1 ZNF492 KLHL6 SMC4 RFPL4A HPN EIF2AK4 BCR UBTD1 ALDH1L1 SYNE1 LAD1 SIPA1L2 PGS1
SLC6A5 SEC16B KAT6B B4GALNT2 COL16A1 APOL4 LNX2 SVEP1 TFDP2 NOTCH4 CSMD1 EAF2 CECR2 FGR DHRS7C CORIN ABHD12 ENAM ABI3BP GUSB PCSK5 TRIM55 CFHR3 TRIM66 SLC26A7
ZNF770 FANCA SPINT3 KDM4D CCDC40 MYO1F FBN3 CDON EIF4G3 RNF213 ADRA1B EIF5B WNK4 LRRC43 HACL1 C3 LRP8 PCDHB5 DAD1 ESPL1 OR1Q1 ABHD4 PLEKHG4 FANCD2 TMC4
TRAF7 BRD1 SEC13 USH2A POM121L12 ZNF266 IQCJ ABL1 TNFRSF6B TULP4 MYO1E CNTN5 GADL1 DPH3 ACYP2 LYST ISM2 NAPG DNAH17 ANO1 NSD1 TRIO SLC26A5 FMN2 ITGA11
MUC4 ERICH6B ZNHIT6 HSPG2 SHISA6 RTTN ZNF106 DENND2D CD53 HOXD4 PKN1 FIGLA CHD1 XRRA1 RHOD MAGEC1 ANK3 EFCAB9 ARID1A PRTG NUTM2F TANC2 DBR1 CHST10 NSUN7
DNAH1 IRS4 ARHGAP40 VSNL1 LAX1 SLCO1B3 INTS8 DHX38 ACACA ADGRF1 CHST4 RBM12B ACTL9 APOA5 EMC8 ATG2A CNR2 KIF3C INTS5 DIDO1 CYP2C8 LRFN2 PRDM7 PLEKHM3 HOXA3
TTN ATP8B4 MRPL37 VWA2 DNAH11 RBPJL VCX TLN2 ZNF2 TTC21A TGFBI GABRB3 PSMC3IP KIR2DL3 ELAVL1 PIAS2 ZNF610 NSUN5P2 SLC26A9 DYNC1LI1 PRDM2 ARHGAP12 NOD2 MROH2A NFYC
CIMAP1D OR8J3 TENM4 BRPF1 CYP4V2 AGRN SMG5 SI AOX1 METRN COG2 GIN1 SLC7A9 KLHL38 NAMPT DEFB127 DNAJC30 AP5Z1 BIRC3 OR52N4 SLC5A1 MUC16 ROBO1 MOB3B SHANK1
RTL4 PRPF4 IGF1R OR1J1 TCHH SNUPN DYNC1I1 TBC1D1 TMEM219 PCDHGA8 NUAK2 PHGDH TBCK ELFN2 ADAM19 THSD7A TMEM132D SORCS3 TTLL10 UNC13B ANKLE1 CLK4 ADAM12 RFX1 NEK9
PCMTD2 GUCY2F

Gene set: L-363
Multiple myeloma cell line expressing syndecan-1. (BRENDA Tissue and Enzyme Source Ontology, BTO_0003308)
